Organism: Escherichia coli K-12
Source: Gene Ontology annotations
Aspect: molecular function
Evidence codes: EXP inferred from experiment; IBA biological aspect of ancestor; IDA direct assay; IEA electronic annotation; IMP mutant phenotype

Genes annotated directly (2):
- add: enables, EXP PMID:1998686; EXP PMID:357905; IDA PMID:4874315; IDA PMID:5335916; 3 more
- yfiH (purine nucleoside phosphorylase YfiH): enables, IDA PMID:31978345; IBA; IEA

Further genes annotated to more specific terms (1):
tadA

GO term: adenosine deaminase activity
Catalysis of the reaction: adenosine + H2O = inosine + NH4+.
Identifier: GO:0004000
Synonyms: adenosine deaminase reaction
Parent terms: is a hydrolase activity, acting on carbon-nitrogen (but not peptide) bonds, in cyclic amidines; is a deaminase activity
Child terms with annotated genes: tRNA-specific adenosine deaminase activity (1)
